Phenotype: Elevated aromatase activity
Species: Homo sapiens
Database: Human Phenotype Ontology gene annotations
Description: Enzyme activity of aromatase above the upper limit of normal.
Identifier: HP:0034699
Parent terms: is a Abnormal aromatase activity

Genes with this phenotype in their diseases (1):
- CYP19A1 (cytochrome P450 family 19 subfamily A member 1): Aromatase excess syndrome (ORPHA:178345, very frequent)
